Disease: Benign melanocytic nevus
Species: Homo sapiens
Database: DisGeNET, all sources
UMLS: C1456781
Class: Neoplastic Process

Score 0.1 to 0.3 (1):
BRAF

Score below 0.1, mostly text-mined (121):
- MC1R (melanocortin 1 receptor)
- CDKN2A (cyclin dependent kinase inhibitor 2A)
- NRAS (NRAS proto-oncogene, GTPase)
- BAP1 (BRCA1 associated deubiquitinase 1)
- HRAS (HRas proto-oncogene, GTPase)
- TP53 (tumor protein p53)
- IRF4 (interferon regulatory factor 4)
- TERT (telomerase reverse transcriptase)
- CDKN2B (cyclin dependent kinase inhibitor 2B)
- CSE1L (chromosome segregation 1 like)
- CTNND1 (catenin delta 1)
- EDN1 (endothelin 1)
- MLANA (melan-A)
- KIT (KIT proto-oncogene, receptor tyrosine kinase)
- KITLG (KIT ligand)
- MITF (melanocyte inducing transcription factor)
- NID1 (nidogen 1)
- PCNA (proliferating cell nuclear antigen)
- PLA2G6 (phospholipase A2 group VI)
- BCAR1 (BCAR1 scaffold protein, Cas family member)
- MRPL28 (mitochondrial ribosomal protein L28)
- SUB1 (SUB1 regulator of transcription)
- NXT1 (nuclear transport factor 2 like export factor 1)
- HSDL1 (hydroxysteroid dehydrogenase like 1)
- KHDC3L (KH domain containing 3 like, subcortical maternal complex member)
- NLRP7 (NLR family pyrin domain containing 7)
- TMX2-CTNND1 (TMX2-CTNND1 readthrough (NMD candidate))
- H3P9 (H3 histone pseudogene 9)
- H3P10 (H3 histone pseudogene 10)
- PARP1 (poly(ADP-ribose) polymerase 1)
- ALCAM (activated leukocyte cell adhesion molecule)
- BAD (BCL2 associated agonist of cell death)
- BCL2 (BCL2 apoptosis regulator)
- MS4A1 (membrane spanning 4-domains A1)
- CDK4 (cyclin dependent kinase 4)
- CDK6 (cyclin dependent kinase 6)
- CDKN1A (cyclin dependent kinase inhibitor 1A)
- CTNNB1 (catenin beta 1)
- GADD45A (growth arrest and DNA damage inducible alpha)
- DDIT3 (DNA damage inducible transcript 3)
- NQO1 (NAD(P)H quinone dehydrogenase 1)
- DMBT1 (deleted in malignant brain tumors 1)
- DNM1 (dynamin 1)
- ELAVL2 (ELAV like RNA binding protein 2)
- ERBB2 (erb-b2 receptor tyrosine kinase 2)
- ETS1 (ETS proto-oncogene 1, transcription factor)
- FGF2 (fibroblast growth factor 2)
- FGFR3 (fibroblast growth factor receptor 3)
- GALK1 (galactokinase 1)
- GJB2 (gap junction protein beta 2)
- GPC3 (glypican 3)
- GNAQ (G protein subunit alpha q)
- HCCS (holocytochrome c synthase)
- HCL2
- HSPB1 (heat shock protein family B (small) member 1)
- HSPB2 (heat shock protein family B (small) member 2)
- IFN1@ (interferon, type 1, cluster)
- IFNA1 (interferon alpha 1)
- IFNA2 (interferon alpha 2)
- IFNA13 (interferon alpha 13)
- IFNA17 (interferon alpha 17)
- IL1B (interleukin 1 beta)
- IL10 (interleukin 10)
- IL18 (interleukin 18)
- IRF6 (interferon regulatory factor 6)
- ITGAX (integrin subunit alpha X)
- LRP2 (LDL receptor related protein 2)
- CITED1 (Cbp/p300 interacting transactivator with ED-rich tail 1)
- MT1A (metallothionein 1A)
- MTAP (methylthioadenosine phosphorylase)
- MYC (MYC proto-oncogene, bHLH transcription factor)
- NGFR (nerve growth factor receptor)
- NOS2 (nitric oxide synthase 2)
- OCA2 (OCA2 melanosomal transmembrane protein)
- PAX3 (paired box 3)
- PAX4 (paired box 4)
- PAX9 (paired box 9)
- PKD1 (polycystin 1, transient receptor potential channel interacting)
- PPARG (peroxisome proliferator activated receptor gamma)
- HTRA1 (HtrA serine peptidase 1)
- PTAFR (platelet activating factor receptor)
- PTCH1 (patched 1)
- PTEN (phosphatase and tensin homolog)
- PVT1 (Pvt1 oncogene)
- RAF1 (Raf-1 proto-oncogene, serine/threonine kinase)
- RAG2 (recombination activating 2)
- RHCE (Rh blood group CcEe antigens)
- RIT1 (Ras like without CAAX 1)
- TLR4 (toll like receptor 4)
- TP73 (tumor protein p73)
- TYR (tyrosinase)
- XRCC3 (X-ray repair cross complementing 3)
- COIL (coilin)
- RECK (reversion inducing cysteine rich protein with kazal motifs)
- MCM3AP (minichromosome maintenance complex component 3 associated protein)
- HSPB3 (heat shock protein family B (small) member 3)
- CD163 (CD163 molecule)
- CLOCK (clock circadian regulator)
- RBX1 (ring-box 1)
- NES (nestin)
- HPSE (heparanase)
- CARD8 (caspase recruitment domain family member 8)
- SYNE1 (spectrin repeat containing nuclear envelope protein 1)
- PRAME (PRAME nuclear receptor transcriptional regulator)
- POT1 (protection of telomeres 1)
- ERVW-1 (endogenous retrovirus group W member 1, envelope)
- NSDHL (NAD(P) dependent 3-beta-hydroxysteroid dehydrogenase NSDHL)
- LEF1 (lymphoid enhancer binding factor 1)
- SIRT6 (sirtuin 6)
- IL23A (interleukin 23 subunit alpha)
- KRT20 (keratin 20)
- BIRC7 (baculoviral IAP repeat containing 7)
- CLPTM1L (CLPTM1 like)
- AMN (amnion associated transmembrane protein)
- ARHGAP24 (Rho GTPase activating protein 24)
- REXO6P (RNA exonuclease 6, pseudogene)
- SASS6 (SAS-6 centriolar assembly protein)
- RTL1 (retrotransposon Gag like 1)
- HAGLR (HOXD antisense growth-associated long non-coding RNA)
- MIR373 (microRNA 373)
- AD12 (Alzheimer disease 12)
